# ChIP_ZFP281_18358816

Organism: Homo sapiens
Source: Harmonizome dataset ESCAPE Omics Signatures of Genes and Proteins for Stem Cells
Set type: PubMedID
Association: gene-PubMedID associations by PubMedID of publication reporting gene signature
Measurement: association by data aggregation

Genes (541):
DIDO1, NCK2, DAG1, GBX2, UCHL1, AHDC1, ZCWPW1, LHX9, ZNF24, ATP5PF, MAP7D1, TFE3, VGF, STYXL2, SLC25A36, TMEM253, CLDN6, FAM53C, ZNF608, ZC3HAV1, SDC4, BCCIP, HRK, ANP32A, ZIC5,
DNAJA1, MEF2D, CACNB3, MUS81, THNSL2, NRARP, LEF1, TFAP2A, SLC25A3, SOX12, FAF2, KDM5B, TMEM203, MTCH1, LAMB1, FZD8, SOCS2, DENND1B, IGDCC4, RO60, INPPL1, PTK7, MEPCE, TRIM28, ATG14,
ZFP3, B3GNT1, SFRP1, FUT9, MT3, RHBDL3, CGAS, CD38, JADE2, NFIA, AJUBA, INAVA, VMP1, PANK4, SRC, MYCN, CACNA1G, ST13, NANOS3, UBE2B, FKBP10, C20orf96, UCHL5, SLC25A12, FOXF1,
LMBRD2, PFKM, GPRC5C, PTPN12, KIFC3, ADISSP, MMP11, ZFPM2, ISL1, INTS7, LRRC46, FZD3, LRCH4, GPX1, CBX8, CAMK2N1, HNRNPA2B1, ASXL1, FZD2, SPRED2, MDM4, PPM1J, SSPOP, FZD5, SLC7A9,
SSBP3, IRGQ, FAM13C, FLII, IRF1, DTX3L, LHX1, SEMA6A, ARNT, SH3BP4, MMP9, EPHB4, PRMT1, TMEM147, BAG6, KCNC2, PSMB3, CST3, FMN1, CLDN4, MIEF2, HOXB4, LTAP1, LMNTD2, MSRB2,
FBXO16, PLA2G10, RNH1, ZNF394, IGSF3, HTR1B, MANEAL, NRBF2, CHRD, BCLAF1, TAGLN2, COPS3, PHYH, USP9X, KDM3A, PNPLA6, CYB5R1, PCBP4, USP44, PCDHGC5, GAP43, MLLT1, SUSD4, MNX1, BCL11B,
KLHDC8B, CRIPTO, CNMD, UBA2, H4C12, CPSF4L, ITGAV, HDLBP, KDM2B, RAD23B, CEMIP2, CCR6, CACNA1H, ARV1, UNG, DNMT3L, CYYR1, CHD9, RUMY1, LIN28A, SNURF, HIC2, RIC8B, ARPC2, SRRM4,
UBQLN1, MICAL1, BNIP1, RUNDC3A, HNRNPLL, DTL, ZFAT, NDUFAF5, S1PR2, HOPX, APOM, PAX5, UBL4A, TUBB, FOXD3, PFDN1, GAPDH, KCNK13, CBX6, SHCBP1L, SLC20A1, KAT6B, PCDHGC4, BIVM, RHOB,
CSDE1, NDOR1, HOXC12, P3H4, DNMT3A, PTH2R, MPZL1, SET, TAMALIN, PLAAT5, FBXO15, WDR6, SNRPN, POGLUT2, ITM2C, DYRK3, TRIB3, PRKCE, SLC6A7, ZNF48, CASTOR3P, CREB3, HOXB13, MLLT6, TMEM26,
LRRC2, ZSCAN10, LGALS12, APOC1, TCEA3, HYAL1, SLC17A7, RHOC, BLVRA, TRAPPC3, DAP3, RPL18A, CMKLR2, TRIM23, TAF10, PTPRU, YPEL3, PLK3, HOXB1, TBX6, WFIKKN2, CDK6, NR2F2, HMGN5, PPP1R15A,
ZMYND19, MAP3K1, SMAD7, RNF5, ZKSCAN5, DLL1, UBAP2L, AKAP19, FOXH1, OTX2, THOC6, CAPNS1, ECEL1, ATG10, DZIP1L, FOXL2, KLF9, CCDC9B, KCNQ2, PTRH2, MRPL34, MBD2, SOAT2, VAT1, GSK3B,
DEF8, CABP7, RASSF7, BCAT2, H2BC15, BRD2, SH3BP1, NXPH3, KLF16, ZNF503, ADH7, TCF19, IGSF9, DST, SIX2, DCAF10, HES5, SCAMP5, CCNE1, MEIS1, SLC25A10, SLCO4C1, LEFTY2, PDGFA, RARG,
ZNF513, TSPAN4, UBE2I, HMGA2, KCNK9, ITGA3, AMOTL2, GLUL, AIRE, SLC37A2, CCHCR1, CELSR1, PTCH1, ALKBH2, CCND1, MATR3, MSX1, MOGAT2, ABHD8, ABR, AHSA1, RUNX1, PRKG1, RARA, NFYC,
SULF2, ZFP36L1, RND2, IGSF8, C11orf65, PPP1R16A, TMEM9, CACNA1E, DCAF8, ALKBH5, PCDH1, STC2, BRMS1, SPRY2, TBL1X, YAP1, NF1, HNRNPL, TRIM25, ZMYND8, TMEM54, TRIM32, DNAJB12, FOXB1, RALGPS2,
GABPA, SLC2A4, EWSR1, HSPA12B, RBMX, CSRNP1, TPRN, DBI, WSB2, RTN3, ABHD14A, TRIM8, MLLT10, CAVIN3, LDB1, HDGF, TAFA3, STAT3, HYAL2, SNX30, TLE3, LIG3, TCL1A, LBR, SERBP1,
HNRNPK, LRRN2, GTF2I, HCFC1R1, TBL1XR1, UBB, UBE2L3, ORAI3, BDNF, POU5F1, CDK5R2, VIPAS39, SKP2, BNC1, CDH7, HDAC2, GID8, DDX5, CCDC126, DPYD, G2E3, TNFRSF12A, GRHL3, RPTOR, HMGA1,
MORF4L1, SPRN, MYBL2, ENAH, CCND2, TMEM40, ADAM15, LRP5, HNRNPH1, IGF2BP1, CITED2, NTF3, NR3C1, PTMA, BMERB1, SLC3A2, MECR, CBX1, SLC38A4, ADH5, FOLR1, CBX7, RNF38, BMF, PLEKHA4,
MAPK11, CYP4X1, BEST1, SLC25A4, CCDC71, SPMIP8, CEP95, UPP1, ULK1, NUP50, SLC5A5, ZFP36, ZIC2, ZBTB7B, WDR75, SRSF1, PRMT8, UBE2G1, ZNF205, SKIDA1, ESS2, TARBP2, C9orf43, THEMIS, FSCN1,
USP22, LDHB, DDX50, TFRC, ALAD, SOCS3, CTSD, NIPSNAP1, SETD5, HUNK, TBKBP1, SOX2, BAK1, ZNF616, CBX3, MYH10, ZNF467, CHTF8, GPA33, C1QL3, WNT5A, CFL1, SRRM2, RFX4, CDK5RAP1,
RSL1D1, RRP1B, CDC42EP4, C22orf15, MCTS1, PARP9, MOG, TPP1, PEAK1, EEF1A2, GEMIN4, S100PBP, CDKL3, RMI1, EMB, C2orf76, SKIL, TGIF1, SHOC2, TBX3, ITGA5, LRIG3, AIMP1, RHOF, RHBDD3,
NKX2-3, CHN1, HSPA4, YARS1, LAMTOR1, GRIPAP1, RPRD1B, TBCK, ABCG2, WNT9A, HMG20A, TRAPPC13, DHX9, ECT2, ADAMTS1, TNRC18, SLC10A7, AFF4, IRX3, STAT1, CDKN2A, MEST, EVX1, AGPAT1, ZNF704,
SERTAD3, SCRT1, MRPL10, XPNPEP3, PKM, SLC39A4, IFFO2, NANOG, PPP1R15B, ARL4C, RAB35, MAP3K12, GADD45G, PPP3CC, OLIG2, MTO1

Study: PMID:18358816
